Narcolepsy
Homo sapiens, Harmonizome dataset DISEASES Text-mining Gene-Disease Association Evidence Scores 2025

A sleep disorder that involves an excessive urge to sleep at inappropriate times, such as while at work. (Human Disease Ontology, DOID_8986)

Set type: disease
Association: gene-disease associations from automated text-mining of biomedical literature
Measurement: association by text-mining

Genes (335):
HCRT HCRTR2 HCRTR1 HLA-DQB1 HRH3 PMCH ATXN3L TRIB2 SLC6A3 P2RY11 ATXN3 PPAN-P2RY11 HLA-DQA1 PDYN OXR1 HRH1 HDC HLA-DRB1 FOS TOR1B HRH4 SLC18A2 GAL PNMA2 MAOB
CTSH NPY GHRL MAOA LEP PER2 SLC6A2 IGLON5 CPT1B OR13H1 POMC CHAD HLA-DPB1 BTBD9 HRH2 CHKB CRH SLC6A4 MOG DNMT1 SLC17A6 MCHR1 CLOCK CD4 TH
AGRP PER3 HTR1A HLA-DRB5 ALDH5A1 SNCA TAAR1 TRH NPS SLC32A1 OXT EIF3G DRD2 HRCT1 CRY1 SKOR1 CD8A HLA-DPA1 IL6 HTR2A HLA-A HLA-DQA2 NTS HLA-B BDNF
INS OPN4 TNF ACHE SCT COMT QRFP CRY2 HNMT LHX9 CHAT CPT1C LGI1 BHLHE41 GAD2 DBH CARTPT MCHR2 TNFSF4 NPAS2 UBXN2B PVALB PNOC IL1B DPYSL5
TAC1 APP PRL CSNK1D ADORA2A IFNG HTR2C CNTNAP2 GAD1 MEIS1 OPRM1 HTR1B NR1D1 BCHE NPVF VIP DRD1 FBXL3 DRD4 ADORA1 LRTOMT HLA-C CREB1 CCR3 TOX3
HTR2B PTGDS GRIN2B GHRH SLC18A3 IL10 MBP APOE ALB GRM5 TOR1A CYP3A4 PTPRD GCG NMS MAP2K5 CACNA1C NPTX2 AKR7A2 NPSR1 CYP2D6 GRM2 RHO TNFRSF10A SLC17A8
ARRB2 SST GHSR CRHR1 SLC1A2 SLC17A7 RFX4 NEFL SIGMAR1 RBFOX3 HOMER1 QRFPR IL10RB RIC8B CRP IL4 AVP PRKACG HTR1D MC4R CSNK1E KIAA0753 PRKACA PRKACB GFAP
GRIA1 TNFRSF25 IL2 ARRB1 SLC6A1 AMPH DRD3 CCR1 KCNA3 ADRA1B DPP6 ADRB2 MAPT HLA-DMA NPC1 IGF1 IL1A DPP10 PPIG ADCYAP1 IL17A DDC CAMK2A BIN1 PPP1R1B
HACD1 GABBR2 GRIN2A MAGEL2 HLA-DOA CNR1 TLR4 ACE DNMT3A IFNB1 CCK TAAR5 AKT1 HTR7 HLA-DRA ZBTB24 ADA MECP2 NUCB2 TMEM247 CCKAR KLHL11 NPY1R NKAIN3 DNMT3B
RLN3 CXCL8 CCL2 TMEM132B PYY TAAR2 TRANK1 PXDN PHOX2B PXDNL NCKAP5 TRIM32 BMP8B OXTR GDNF METTL22 POMT1 CACNA1A NGF C4A GH1 TACR1 CYP2C19 EFHD1 PRKN
SLC5A8 IFNAR1 NRXN1 KCNA2 AIF1 MTNR1B KCNH2 KISS1 AOC1 SLC5A12 GH2 TAAR8 PRCD NPFFR1 ADRB1 EBF2 ADNP NPC2 TBL1X LEPR UHRF1 PENK GRM1 ABCC9 CDKL1
ZNF446 PDE10A KCNA1 CYP1A2 TPGS1 LRRK2 SLC18A1 SLC16A7 UCP1 PPY ADIPOQ CRAT GNRH1 ADRA2A IGFBP3 DAGLA CD19 GNAQ SLC29A4 CALB1 ADRA1A GRIN1 DNASE2B MAF SIK3
GJD2 SIM1 REN PHGDH MTOR CHRNA4 TEF NMU CSH1 TAAR9 RGS16 GABBR1 DNER ACE2 SYN1 SLC26A3 FAM3D HLA-DQB2 IFNA1 BACE1 TRPV1 BHLHE40 PSEN1 SLC33A2 NDN
TPM3 OR5AK2 HTR3A FOSB MC3R SNRPN KCNMA1 ZFAND2A GAPDH SYN2
